Organism: Caenorhabditis elegans
Source: WormEnrichr library GO Biological Process 2018
Set type: genes annotated to a Gene Ontology biological process

Genes (19):
- unc-112 (Protein unc-112)
- unc-73 (CRAL-TRIO domain-containing protein;DH domain-containing protein;Rho guanine nucleotide exchange factor 26;Triple functional domain protein)
- zyg-1 (putative serine/threonine-protein kinase zyg-1)
- cpna-1 (Copine family protein 1)
- unc-22 (Twitchin;non-specific serine/threonine protein kinase)
- spdl-1 (Spindly-like protein spdl-1)
- unc-60 (Actin-depolymerizing factor 2)
- rod-1 (Kinetochore-associated protein rod-1)
- mig-2 (Ras-related C3 botulinum toxin substrate 1;Signal recognition particle protein)
- unc-15 (Paramyosin)
- unc-78 (Actin-interacting protein 1)
- aipl-1 (Anaphase-promoting complex subunit 4-like WD40 domain-containing protein)
- pat-6 (Paralyzed arrest at two-fold protein 6)
- knl-3 (Kinetochore NuLl)
- pat-4 (Integrin-linked protein kinase homolog pat-4)
- zwl-1 (Protein zwilch homolog)
- Y71H2AM.12 (Ras-related protein Rab-18)
- pat-3 (Integrin beta pat-3)
- unc-89 (Muscle M-line assembly protein unc-89)

Gene list: positive regulation of cytoskeleton organization (GO:0051495)
